PD232807
Homo sapiens, Probes & Drugs

Targets (5):
- MAPT (microtubule associated protein tau): biochemical pActivity 4.47
- HTT (huntingtin): biochemical pActivity 5.0
- FFP: biochemical pActivity 5.6
- KDM4E (lysine demethylase 4E): biochemical pActivity 5.0
- LMNA (lamin A/C): biochemical pActivity 4.45
